# regulation of mRNA splicing, via spliceosome (GO:0048024)

Organism: Caenorhabditis elegans
Source: WormEnrichr library Coexpression Predicted GO Biological Process 2018
Set type: genes predicted for the term from their co-expression with genes already linked to it

Genes (128):
garr-1 mdf-2 sex-1 rnp-3 lsm-4 rpa-2 rsp-2 F54E7.9 ari-1.2 snrp-3 pbrm-1 rnp-2 F33H2.3 egl-18 snr-4 snu-13 mag-1 top-1 rbm-22 fox-1 bud-31 ztf-11 swsn-1 dpy-30 lin-53
ubc-18 sorf-1 asd-1 alg-2 pph-6 ran-1 snr-3 hlh-2 snr-6 cdl-1 lsy-2 dlc-1 acin-1 cks-1 prp-40 saps-1 pap-1 csc-1 set-1 cox-5A spr-3 gei-4 mrg-1 nono-1 kin-10
snr-5 taf-10 Y48A6B.3 unc-37 W09G3.8 vps-72 his-72 cpsf-4 dss-1 rbx-1 mec-8 swan-1 hmg-1.1 lin-66 taf-12 ntl-2.1 bir-1 ceh-21 sms-2 dhhc-1 hmg-1.2 hrpa-1 cdt-1 chaf-1 cgp-1
lin-65 rsp-4 ung-1 arf-1 sam-4 mig-14 rsp-8 nrde-3 rsp-3 tba-1 flh-3 snfc-5 sdn-1 atg-18 lgg-1 ned-8 mis-12 cyb-3 cyb-1 bra-1 cir-1 rnp-7 elof-1 hsb-1 F49C12.11
mdt-18 ubc-3 gnrr-2 ceh-38 pcn-1 lin-37 dpff-1 rsp-6 tipn-1 pola-1 smo-1 uaf-2 snr-1 hel-1 jmjd-2 ash-2 ham-3 copz-1 rpb-7 apc-11 sftb-6 flwr-1 cfim-1 ceh-39 fndc-1
mdt-19 mog-3 F22B5.10
